Factor: TBP (TATA-box binding protein) (part 1 of 9)
Species: Homo sapiens
Database: GTRD 20.06
Method: at least one ChIP-seq meta-cluster of the factor in the promoter, -1000 to +100 bp from the transcription start site

Bound genes (23199):
LINC02884, AC004053.1, FAM87A, DCAF15, GSK3B, OSGIN2, RNA5SP336, B3GALT4, SMPDL3A, ENSG00000279539, NGEF, N4BP2L2, PCBP2, ALCAM, CEP85, EHBP1, TOR1B, ENSG00000248993, TLDC2, ZNF165, AC006213.2, YWHAEP4, LCAT, SNX29, LINC02391,
TESMIN, WARS2, MAP1LC3B2, FER1L4, AL022724.2, WDR12, MLLT3, SLC35F1, NEURL3, OSBPL11, SMAD4, BRME1, CLINT1, AP005131.1, EPO, FAM8A1, ZBBX, SEMA4C, ENSG00000213786, ENSG00000253312, RPS13P3, FCF1, BOD1L1, N4BP2L1, CCDC3,
MEMO1, TACR1, DNASE1L1, SPAG5, MIR429, NMNAT3, ZFAND3-DT, ENSG00000232944, PPP3CB, FBN3, QSER1, CLHC1, KIAA1191P2, XKR5, LOC100422317, KCNC2, THRAP3, SLC29A2, LOC105370997, RNU6-1, PIGBOS1, LYSET, FER, GTF2F2, CHKA,
TP53TG1, ENSG00000276019, LOC105369595, LOC100421622, RBBP9, CDC20, EDEM2, AC007786.3, UBE2W, ENSG00000213279, ZNF615, NUDT16, THSD4, TRPM6, OIP5-AS1, EXOC5, AL356309.1, CDK17, ELK4, LINC01029, PYROXD2, ENSG00000228860, ERVK3-1, AP002812.2, RSBN1,
MYH10, MIATNB, ENSG00000225957, MIR200C, TMEM273, ENSG00000204791, ISM1, ENSG00000274212, HOXC9, VRTN, LINC00656, SRP54, MMP21, MIR1273C, MR1, LOC105369329, RNU4ATAC12P, MIR4472-2, MIR31HG, CHIC1, MRE11, SLK, LINC01409, LINC02848, CUTALP,
CHST8, SLC22A11, ZNF189, ENSG00000262633, PJA2, RABL2B, MARK1, FA2H, GALK2, PIAS3, RN7SL19P, ATN1, FANK1, MBTPS1, RBM17, SUV39H2, PFDN1, LINC01260, PTPN7, IGF1R, BCL10, RPP38-DT, CUL2, ENSG00000264545, MIR96,
UBE2S, PGBD2, GBGT1, LINC01973, PRR3, ENSG00000280050, IRF3, SNAP47, ENSG00000271181, KIFC1, FOCAD-AS1, WASL-DT, HLA-DRB5, AL157392.3, ENSG00000230306, ENSG00000260328, USP42, JTB, LEMD2, AC020910.5, KIAA1191, RNU6-411P, ADAMTS18, AC104564.2, ENSG00000259692,
FAM3A, ENSG00000229785, PDPR2P, DHRS4-AS1, VTRNA1-3, LINC01724, FAM234B, NAGK, ZBTB2, LOC100419506, CRELD2, ACKR2, NKPD1, GRID2IP, IGSF9, POLR2G, ENSG00000235182, MIR4422HG, AC024075.3, HSBP1L1, PIP4K2B, ITFG2-AS1, HAUS5, TMOD2, NTS,
STEAP2, PTGES3L-AARSD1, RNU2-63P, AGBL5-AS1, SPDEF, FBXL3, NBPF3, PCGF1, LRPAP1, CMTM7, ATP7B, SCARF1, LINC02068, ISCU, ST3GAL1, SULT1A1, FRMD4B, ETFDH, TMEM14B-DT, TSGA10IP, HOMEZ, RAB21, F11R, TMEM26, ZYG11B,
RACGAP1, NCR1, TRIB3, CC2D2B, RAI14, PSMC6, GOLGA4, PCDHB5, RPL21P119, PCDH15, KPNA3, HPX, C10orf143, ENSG00000268975, CCT6P1, RPP40, OTOA, HDGF, MMAB, CHURC1-FNTB, IRAG1-AS1, ZNF767P, APOB, AC008543.5, FOXB2,
CPPED1, AC121764.1, NCOR2, MIR4690, IGLVIV-53, NUPR1, LOC100271832, STK32C, FBXO21, ENSG00000280171, KLF2P2, MSH3, AL596223.2, ZNF839, OARD1, ENSG00000264662, TSR3, CDC23, DNMBP, ENSG00000244560, ADGRF4, LIPG, C19orf47, COL14A1, ENSG00000225442,
AC012507.3, DRD2, CCDC137, LINC01152, ANO9, DHDDS, TMTC3, ENSG00000280893, TXNDC16, SLC4A9, CDRT15P3, SYN2, ACTL10, SLC25A35, ADAMTS19, LINC01925, ERO1B, MIR4999, ENSG00000223377, OR8B10P, ENSG00000221990, ENSG00000261423, RAPGEFL1, MED15P9, MIR5697,
AC104365.2, IFRD2, ENSG00000253266, ENSG00000272273, ARFGEF2, ABCB7, AEBP1, ENSG00000242272, RBPMS, MIR1250, F3, FGF20, ENSG00000217862, LGI4, IGF2BP1, TP53, ENSG00000244649, TLN2, AC002511.1, UBE2E1, APOBR, AC090826.2, NUP210, ENSG00000280440, EYA4,
RIMBP3C, MIR210HG, ENSG00000225422, ENSG00000266824, MPRIP, ENSG00000255075, ENSG00000249332, SNORD27, LRRFIP2, APLN, C2orf76, ANGPTL1, CLDN3, AL359397.1, PPFIBP2, SLC22A16, HTR7, ZNF331, PLCL2, STK17A, AC009570.1, DOCK9, UBQLN2, KRT223P, CHD1L,
RANBP3L, LRWD1, NCF2, C20orf141, FERMT2, SAP30-DT, ENSG00000267174, GIT1, SLC29A3, CBY1, GPR3, AP003121.1, RPAP1, ALG5, ARAP1, NIPA1, STOX1, ENSG00000267699, ENSG00000231351, RNF170, FOLR1, MAPK8, ENSG00000239265, MACC1, ENSG00000259910,
ZBTB8B, ENSG00000260173, LARP4, RNA5SP41, ZNF225-AS1, HEMGN, CFAP99, ANO1, MBNL3, ST6GAL2, MRS2, LOC124904546, RNA5SP19, GLRA1, CIMAP1A, MIR3667HG, KALRN, MYO16, NR2F2, ENSG00000225857, LOC124900311, CLIP1, AZIN1, ENSG00000196826, KIF1A,
RGS14, IRF9, PRDM12, SLFN12, FNBP1L, TNK1, KAZALD1, ZNF888, CALCRL, MIR7976, NELFA, ENSG00000259349, GRB7, SNORD115-33, UFM1, EPHX1, FIBCD1, DNASE2B, MANEA, AL034428.1, ENSG00000278915, LGI2, VIPAS39, NPTN, ZNF747-DT,
CPSF7, HERC5, AP000864.1, PPIE, MTA2, DNAJC25-GNG10, FSTL3, NCR3LG1, ENSG00000259316, BBS10, PRDM2, SMYD4, HSD17B14, TMEM220, ADIPOR2, RPL14P6, MCEMP1, LINC00687, RNA5SP103, PIRAT1, ZNF696, ENSG00000227398, TRIM47, IFNGR1, FAABTP,
KATNAL2, E2F6, CDK5, BBS2, ENSG00000262962, ADGRG3, LIMK2, THRA, TMEM52, SRGAP2C, ENSG00000278020, PCDHGB3, LINC01484, SNTG2, CFAP65-AS1, MIR1303, ENSG00000228750, KAT5, ENSG00000278914, ENSG00000261553, RN7SL283P, SBK2, LINC01962, AREL1, PDXDC1,
PLK3, TMED7-TICAM2, HAMP, LMCD1, DDX56, NDOR1, LRRC74B, COL4A5, IL6, ARL4D, RN7SL503P, SLC31A1, HCG9, RFTN1, DCAF5, NCOR1, TMEM43, IL17D, PPT1, TIMCC, GCSH, TGM5, PIPOX, FCGRT, GJB6,
PRKCI, RAC1P8, PTPRK, HPSE, SFXN2, EXOC3L4, RN7SL145P, ENSG00000261459, SMIM7, ENSG00000279901, SOX18, FAM20B, AC090358.1, AP003059.1, FHIT, MTMR10, NPDC1, H4C6, RNF217-AS1, AC011601.1, AC090679.2, PFDN4P3, COPS7B, NF1, FAM174B,
CYREN, BSG, BLK, RAB3B, ENSG00000254610, AC026471.1, RN7SL445P, ZNF793, ENSG00000215110, ENSG00000240006, SCHLAP1, ELAPOR2, RAB11FIP4, EIF4E2, ENSG00000231102, ZNF544, ENSG00000232963, CGA, RDH10-AS1, TBC1D8-AS1, CCDC183, DIS3L-AS1, LOC124903398, PPP1R3E, BCAT2,
ALDH5A1, GRAMD2B, ENSG00000236591, LINC01343, ZCCHC9, JADE3, NME1, POLA2, ENSG00000232104, RN7SL140P, SF3B1, AC010595.1, LINC01082, NTHL1, IFT122, AC021594.2, ENSG00000283155, UBASH3B, ZSCAN16-AS1, LOC100420116, DHX29, S100A11, ENSG00000268643, PLA2G4D, NGLY1,
SPMIP3P1, UCP3, MIR583HG, ZBTB20, SLC75A1, NUCKS1, ZNF93, GALNT5, IGF2R, MPST, SKP1, ENSG00000250174, AC131212.1, RN7SL173P, B3GALT2, CAVIN2, PSMD5, SCCPDH, RF02164, TCP11, LINC01511, PSMF1, CPLX1, TNFRSF6B, LINC02983,
JAK3, NUTF2, AP2S1, NPEPPSP1, MACROD1, AC005100.1, ENSG00000253217, CLDN14-AS1, SNORD115-20, RIMOC1, SBSN, CYP4F26P, ATRNL1, MUC3A, PODNL1, OGDHL, LINC01179, ZSCAN5A, MT-TP, GTF3C3, BX323046.1, MIR4455, ARF5, PGF, AC089999.2,
BTBD6, YBX1, PTER, SMPDL3B, TRNAU1AP, AL450306.1, LINC02724, NCOA7, ZNF875, RAB22A, NLRP6, ENSG00000226819, SLC67A1, AC025176.1, AC100778.3, METTL2A, TEAD3, SLC4A4, CHCHD10, POLR1B, WDR75, LMAN1, VMP1, LOC105370061, ENSG00000241788,
SHLD2, ENSG00000237947, LOC284798, ENSG00000268080, SH3BGR, TMEM178A, ABL1, LOC101929566, ZNF345, MINDY3, RC3H1, ENSG00000235910, AC239868.3, REP15, PIP4K2A, AGK, ZNF808, CUL5, ENSG00000226314, EPPK1, Z99289.2, VPS35L, ENSG00000254450, CTBS, NAP1L5,
KRT78, ENSG00000278013, CASTOR1, ENSG00000261471, ENSG00000255992, WFDC2, HERC1, MAFF, KLK10, RBBP8, NCKAP5-AS2, RPL37, PDF, CSTF2T, MIR4453HG, HNRNPH3, ENSG00000232445, RASSF1-AS1, HEBP1, ZSCAN32, TSC22D1, AL356218.1, PRSS12, LOC101927993, snoZ196,
DUX4L27, PHTF2, ENSG00000227799, EXO5, RUFY1, SLC30A6-DT, ENSG00000218976, BCAN-AS2, TWNK, ENSG00000251038, RRP7A, LOC102723324, ENSG00000225521, LINC01270, MTHFD2, UBR7, AC073578.2, MIR3126, ACTL6A, GSDMA, TBC1D4, ARMC6, PSMC5, ENSG00000259424, TNRC6C,
NUP43, HBB, ENSG00000231113, MSRB2, LOC100506444, ENSG00000228274, PCYT1A, NUCLEOLIN, TCTA, FAM169BP, DOLPP1, ENSG00000224418, ANK3, TIRAP-AS1, ATF6, AL096701.3, KLHL13, LINC01707, CMTM3, COPB2, RNF183, ENSG00000257097, EPHA2, LRP6, TAF9B,
ENSG00000106540, TP73, DPF2, TRAPPC12, ENSG00000263862, TRIM69, APOL6, UQCR11, GPR108, ENSG00000226043, RNU5E-6P, LOC124902453, YWHAB, CCNG1, KLHDC9, HRAS, LINC01641, MSANTD4, CCDC120, ZNF818P, TM9SF2, RMP24P1, ENSG00000249278, PAFAH1B2, CYP1B1-AS1,
ADAM28, PTTG1IP, AP003071.4, ENSG00000251535, CCDC14, MAPK11, GCC2, CEP192P1, LENG1, ENSG00000232265, NAA50P2, SNAPC1, KIF27, SDAD1P1, PARP4, GTF3C2, ENSG00000233975, AAR2, LINC01337, ENSG00000261304, ATP6V1A, NOX5, ZNF833P, RPS6KB1, SMAD2,
LGALS13, DRD4, TBC1D2B, BBS5, LINC02944, KIAA0825, CKB, ATP6V1D, LINC00466, IMP3, RNA5SP432, AL139246.5, ENSG00000277602, PDLIM2, FZR1, LACTB2, PRXL2B, SNORA70J, ENSG00000266959, OSBPL8, UROD, MIR3649, GPRASP3, ENSG00000254732, INTS12,
KATNA1, H2AC12, GAL3ST1, AC138904.3, H2AJ, CDK5RAP3, HEXA, KDELR1, ZNF43, CEP250, NFATC2IP, CMTR1, TOGARAM2, SYT12, AL449423.1, EPGN, DOP1B, MIR149, JMJD6, CREB5, NARF-AS2, ENSG00000236867, ULBP1, ZBTB42, AC005342.1,
DELE1, MT-TK, RN7SL513P, ZMPSTE24, AL592164.1, RPL10L, TSNAX-DISC1, LAMA4, MYDGF, CDC14A, ENSG00000280152, AL355297.3, ZNF263, METAP2, AC021134.1, UBE2V1P4, SNAPC3, NAA38, ENSG00000228709, ENSG00000224357, NT5C1B, CDCA8, GNAZ, G0S2, FBXO43,
KRTAP5-9, AC020656.1, DPH1, TMEM218, SNRPB2, VN1R83P, DENND2C, SNRPC, RNA5SP532, PTCD1, POU3F1, ZNF747, CACNG8, PLAAT5, BCAM, HMBS, ZNF304, STUB1, ENSG00000271855, PDIK1L, AGPAT4, PTPMT1, YARS1, NOMO3, TTC38,
COL4A1, DDX55, TEX19, ENSG00000197099, HMOX1, SPDYA, ENSG00000267228, EREG, ENSG00000131885, LOC107985101, AC010761.2, SHLD3, VPS51, ENSG00000176700, HAT1, IQUB, MRPL35, AC010333.3, SPCS3, ENSG00000224157, RPS6KC1, WDR5, POLE2, HSPB2, FZD1,
ATG13, LINC01843, PLEKHB2, NEUID, IFI27, FAM193B, PHACTR4, AL356441.1, TMEM134, OVCA2, ATP5PDP1, NIPAL1, STIM1, ZC3H4, ENSG00000255234, IQSEC3, MGC27382, RNA5SP237, ENSG00000283525, BST1, SELENON, KCTD19, PSMB1, AOAH, PPM1K-DT,
MXD3, ENSG00000280252, ENSG00000258457, TRAF7, KDF1, GAPDHP54, PEG10, ENSG00000223478, ATF3, ENSG00000268163, GLI1, AL161729.2, IBA57-DT, IZUMO4, ENSG00000280062, LINC02361, SPATA3-AS1, ENSG00000234816, POGLUT2, NECAB3, SMIM31, PPP1R13B, STRA6, DNAJB4, APOM,
SNORD55, RN7SL279P, CLCNKB, RTBDN, AC022182.1, DBH-AS1, ENSG00000277782, ZNF823, AC109322.1, ENSG00000280365, AC004471.1, RNU5B-1, LINC01946, PAXBP1, RPL41, SDHAP2, ENSG00000277922, ACSS3, CLIC2, ENSG00000257078, ENSG00000220730, BUB3, RCOR1, LMX1B, SMAGP,
ENO1-AS1, ENSG00000223396, PEX11G, ENSG00000233542, PRKAR2A-AS1, ENSG00000253691, TRIM29, ENSG00000267778, F5, SLC27A1, ENSG00000227907, DNAJC28, TRAPPC2B, ENSG00000227271, PSIP1, ENSG00000227383, RNU6-34P, LINC01431, NUGGC, CFAP100, PPFIA2, PRADC1, ENSG00000249650, H1-6, ENSG00000204709,
HSPA7, ZNF507, DGAT2L7P, MFAP2, HCFC1, ZNF232-AS1, INHA, PUM1, TRAK2, AC104457.2, MFSD11, RPL24, INTS9, LONP1, KIRREL2, RN7SL303P, GAB2, ENSG00000278966, HSD17B11, ITPRIP, SEC22A, AATF, ENSG00000244743, MIR3163, DNAJC12,
ENSG00000267332, FAT1, CACNA1A, SRGAP2, HNRNPDL, ELOB, ENSG00000249830, ENSG00000235559, MFAP3, LOC124900472, ENSG00000280177, ENSG00000283511, RPP14, ST14, STKLD1, SEPTIN9-DT, MTCH2, SH3BP2, POMGNT2, RESF1, LINC01128, CSTF3-DT, CMC4, AC008753.2, AL162497.1,
HAS2-AS1, ENSG00000259609, CFAP74, PNOC, HECTD3, STK3, ENSG00000273497, SNX30-DT, ENSG00000283577, CCNYL2, SLCO2B1, IFITM2, PARP9, RNU6-43P, EPM2A, RTN4R, ZNF136, ENSG00000267173, ENSG00000258754, TNRC6C-AS1, LINC02912, NRP1, AL139254.1, DIP2A, ZMAT2,
ENSG00000268364, MCUB, EFHC2, MDH1, NME9, USF3, ENSG00000250061, ENSG00000250711, CTSV, DBN1, RPS18P3, ACAP3, CISD1, TM4SF1-AS1, HSP90B2P, SMC2, ENSG00000254151, ENSG00000233846, ENSG00000245261, SLCO4C1, MAF1, ARID1B, PDHX, ENSG00000249237, UNC119,
NONO, GTF2B, ENSG00000249996, TSC22D4, LINC02613, AL355472.3, POLQ, ENSG00000270889, ARK2N, AC092800.1, PSMA6, AC108482.1, VWA3B, AC130710.1, ENSG00000228782, ERMP1, EGR1, AL355490.2, GABRA2, ENSG00000227803, ADAMTS17, KCNJ2-AS1, CPNE7, SMKR1, LOC100422528,
CD109-AS1, IGLV3-16, CSNK1G2, ENSG00000279742, SLC12A9-AS1, SOX2, IRAG2, OVOL1, NIPAL3, AC010325.2, MIMT1, AC020659.2, PKD1L2, AC055811.3, UQCRB-AS1, SLC12A2, MTAP, ZBTB37, SSBP1, FAM218A, MIR370, SAFB, ANKHD1-DT, FBXO45, ZDHHC7,
TGIF2-RAB5IF, TMEM41B, RNA5SP174, AGAP2, EIF3EP1, B3GNT8, LIMCH1, GHITM, CNP, COX6CP15, NDUFS3, CFAP54, SLC45A3, ESAM-AS1, SMURF2, ENSG00000277427, AC008494.3, UBE2D4, TONSL, SLC8B1, PSMD6, CA12, MIR8059, ENSG00000272969, CATSPERD,
RSPH1, MYOM1, ALDH18A1, AC012313.9, AL357314.1, TFAP2E-AS1, ZNF784, CEBPZOS, AL031733.2, SNRPD3, AP001033.2, ENSG00000268685, SUMO3, TRIM14, ENSG00000179362, UNC5B-AS1, ANO3, MNT, CDK4, ENSG00000267751, TM7SF3, CRPPA, ENSG00000198106, ENSG00000188850, AC090023.2,
LINC00857, RHPN1, TSPYL4, RMP24, PRR7, AL357078.1, PTPN11, MIR130AHG, PCBP3, MLF1-DT, CYP4V2, AC021242.3, UBE3D, KCNG3, MIR5696, LINC01258, IL5RA, AC134682.1, ENSG00000255533, RN7SL346P, SCARA5, STX3, LOC124900476, ERLIN1, ENSG00000239408,
DNAJC4, ENSG00000229989, TXLNGY, MAGOH, CDKN2A, WDR74, TARS2, HMGB3P22, KHSRP, HSPB9, IGF2BP3, RCE1, LOC105370921, VGLL4, AL021026.1, GATA1, SPARC, HSD17B3, ENSG00000259717, VPS13A, FBXW7, ENSG00000273674, ENSG00000253817, ENSG00000242444, VKORC1L1,
FOXN4, NREP, MGRN1, ENSG00000274874, SLC2A11, PIP4K2C, ENSG00000230789, KCNIP2, BLOC1S2, PLA2G6, KRT76, RAPGEF2, CLRN1, DHRS11, GBX1, ENSG00000232528, ENSG00000212127, HOXB3, GCNT2, CLDN5, MED4, ENSG00000255641, RNF19B, RHBDL2, MIR1284,
CHMP4B, PRKN, SNHG32, ENSG00000267725, CGB8, LINC00570, RAB3IP, FSCN3, CDK1, MLLT10P2, ZNF852, IGHVII-22-1, VILL, ZNF438, EEF1AKMT1, TRAPPC11, LOC124902923, RMND5B, LNCEGFL7OS, SLC2A1, ZFHX4, KCMF1, ENSG00000236703, HOXA4, COX6A1,
FAAP24, AL359258.2, SAAL1, FAUP4, CLEC2A, ENSG00000273025, UBXN10, SBDS, ENSG00000268750, ENSG00000141028, MIR4802, GINS4, POLDIP2, USP8P1, SLC52A2, AC016597.2, ENSG00000277599, MIR4740, SI, RRP15, HSPA1L, SNHG16, ZNF479, AP001893.3, ENSG00000231703,
ENSG00000235422, EMB, PLOD2, AC008438.2, SLC39A5, PPID, RNU6-951P, ZSCAN26, DHRS4L1, STK38, C1QTNF1, CYB5R2, ENSG00000246323, NRN1, LOC101927557, MYO1G, SMIM15, AF241728.1, ENSG00000251685, NT5DC3, RPS11, STAT1, AC106037.3, ZNF222, FAM13B,
ENSG00000236712, ENSG00000272086, ENSG00000205794, GDF2, LOC730098, ZNF652-AS1, CALB2, RFX5-AS1, GNPTG, UBE2C, LINC00552, ENSG00000232212, ENSG00000249085, SPECC1L, NKIRAS1, AKR1C1, PDCD10, ENSG00000245112, AL161772.1, HSP90AB1, MIR550B2, ENSG00000278822, LINC02324, CNIH4, Z94721.1,
FAM120AOS, ABRAXAS2, NACA4P, ENTPD8, NAAA, CCT2, LRRC17, AL137060.3, IL13RA1, ENSG00000251520, ENSG00000255400, AC109597.2, WFDC11, MRPS30, AC015936.2, ACVR2A, LOC105379327, GAPVD1, AL035541.1, OVOL2, ENSG00000235084, GPR137C, MECP2, ARL4C, DAZAP2,
APRG1, MIR4322, WHSC1L2P, ID1, EFCAB12, ENSG00000275361, S1PR5, NICN1, SPAG1, SUFU, UPF2, AC098850.2, ENSG00000224967, CSRNP1, RPGRIP1, CMAS, TMEM147, RNU6-387P, H3-3B, UBXN7-AS1, HPF1, TMEM177, SBK3, AC026124.1, DCTPP1,
TMEM170B, SNTG2-AS1, LPIN1, PEX11A, HCG27, LINC00324, BTBD9, ENSG00000228098, DNAJC27-AS1, WDHD1, FAM89A, ENSG00000230258, AC069542.2, CLVS2, PNCK, ENSG00000278922, ATP11A, DDX19A-DT, PCED1A, PLEKHG3, HTRA2, KCP, SCUBE3, AL589642.2, DPH3,
NT5C1A, NOL9, EIF2A, KATNB1, FOXM1, AC073343.2, MIR3124, ENSG00000234384, ZNF239, NRDC, ATP6V1B1, SNORD3D, MIR548H3, PDCD6, LINC02845, VCPIP1, UBE3B, SP5, GPAT4, SYNGR1, LINC02981, USP31, CIRBP, OCLN, TOMM5,
TTC1, CAVIN1, LOC390332, CCNDBP1, ANKRD10, FAM13A, RNA5SP55, EGR4, PAX9, ARHGAP6, PGD, ENSG00000246095, NFE2L2, ZNF91, NSMCE1, WT1, COA8, SLC25A36, ENSG00000238038, RTRAF, AC094105.1, MAP3K7CL, HSPA13, DFFA, AC062032.1,
ZNF772, EPB41L4A, DET1, GAR1, BRWD1, ENSG00000230955, AC004263.1, TTC17, CDK5RAP2, SNORA57, RAB6A, EFCAB7, ACSL4, TRIM68, CCDC191, LARP4B, H3-4, AC135279.4, ENSG00000244153, C1D, CRYAB, TMEM210, ENSG00000239881, ENSG00000249378, AKR1D1,
ZNF85, MS4A13, EIF3B, KCTD21-AS1, CALR3, ENSG00000260565, ATP13A2, MBNL2, AL355075.3, MIR194-2HG, DNAAF4-CCPG1, AIF1L, VMA21, ANKK1, HEPACAM2, RNA5SP429, AMIGO3, PBXIP1, ABCC11, ENSG00000260156, GTF2A1L, AC027031.2, IRS1, MIR4462, NDUFAF8,
TNFSF8, CREB3L3, MIR3185, RUNDC3B, LINC00052, CLK4, ZNF385B, TMEM168, PRXL2C, ENSG00000232412, ABCC9, MOB3B, SS18L1, CWF19L2, LIPH, MS4A3, MAN1C1, AL020997.2, MGST1, TSPAN33, ENSG00000236533, CYTH1, RNY1P9, MTCO3P27, SYAP1,
KIF1B, ALG1L1P, GLOD5, CRYBG2, ADAMTS9, ZNF780A, IGLV3-21, MTHFD1L, BCS1L, TMEM161B, PIEZO1, TBC1D1, MIR6754, AC008592.4, ENSG00000236527, TSPAN3, ENSG00000237662, ENSG00000249433, KIAA1549, MVK, PKD2, SNRPG, TMEM145, KDM5A, MIR7849,
AC068205.2, AC008764.7, NIPSNAP3A, SLC35B2, RPL36AL, RTTN, ENSG00000253330, TIA1, ENSG00000266718, AC068025.1, ENSG00000270204, ZDHHC22, C5AR1, GCK, LTO1, AC004801.5, MAN1A2, ENSG00000248235, HAUS5-DT, PYGO1, NDUFB11, TMCC1-DT, PUS10, TMEM167A, HCG20,
LOC124909376, CSAD, EPB41, PARP11, RNASEH2A, HNF1B, LINC02572, CP, LINC00680, VPS26C, QTRT1, ANAPC11, PDXP-DT, SRA1, BICRA-AS2, THAP6, EFL1, AP1S3, ANKRD2, FBXO44, RBM26, UNC5D, SAC3D1, HMGA2, KLHDC4,
NFKBID, AC009126.1, ENSG00000257350, XIAP, INTS8, ITGB1-DT, RAF1, AC099344.2, ENSG00000276958, ENSG00000224312, MED26, SH3BGRL2, MND1, ENSG00000250666, AL031432.3, RPL7P30, ENSG00000205464, AIM2, SHISA2, ENSG00000256206, LINGO2, ENSG00000255639, DOCK2, RPL7AP34, ZNHIT1,
CEP162, CARM1, SDC1, SSR1, ADAM22, ENSG00000272145, ENSG00000249920, TTC39A, ST6GALNAC3, AANAT, CFAP70, EPHA1-AS1, TOMM22, AC099329.2, CCND2-AS1, ENSG00000141979, ARSL, NRK, MAP4K5, ENSG00000261804, RPL3, ENSG00000271857, AC104187.1, BTN3A2, ENSG00000251661,
TRIP12, WDR83OS, COMMD8, RABEPK, LINC03135, LINC01090, NKAPD1, ANKRD18B, RMST, EPHB6, MYO7B, AL357500.1, GPRC5B, HS3ST3B1, KRT8P46, FAM177B, AC010530.1, TMEM229B, RPS28P2, TTYH3, TUT7, AIFM2, RNF130, CIAO2B, LRRC8B,
RPL41P2, TARS1, AC106875.2, ENSG00000271474, PSTPIP1, ENSG00000220378, CPSF6, TINAG, PABPC5, NRG2, TRAF3IP3, MYL6B, PLPPR1, CATSPERG, TMPRSS12, MIR6759, RN7SL1, UBAP1, ENSG00000238166, C12orf75, RAB24, PEX13, AGO2, AC004231.3, SLC25A5P1,
FBXO31, DERL1, SDF4, MPDZ, HCG18, TRAJ40, HBE1, FAT3, ZFP62, ENSG00000219159, CNPY3, ENSG00000260537, TPRN, OPRM1, ZBTB6, RNF222, EPHA7, BMAL2, ADCY3, LINC00852, ARRDC4, USF2, SACM1L, INTS15, RASEF,
ELP4, NXPH1, TRIO, GJD3, UCA1, SH3BP4, ESR1, ENSG00000224366, SGSM2, HS6ST1, DAB1, KHDRBS2, CCDC138, ENSG00000231547, C17orf100, AP5Z1, PCP4L1, ADPRHL1, AC123912.2, ENSG00000273432, DARS1-AS1, SAR1B, PLAT, UBOX5-AS1, DENND4A,
SDHAF1, AC024933.1, TBC1D17, AC008403.3, PTRH1, ENSG00000236822, C5orf15, CDKN1A, POLR3K, ENSG00000275630, ACSS2, LRP1, TASP1, ORMDL1, SEMA4B, LGR4, ANTXR2, MGAT3, CRIM1, AC126177.3, RNVU1-26, SUPT4H1, C19orf12, AC019131.1, ZFYVE27,
ENSG00000235663, ARL2BP, AC007375.3, GPALPP1, MGST2, PLEKHD1, AC020743.2, ANKRD28, RNF212B, RAB43, ADD3, EIF3F, TRIT1, MTIF2, CLPB, ZNF527, PGAP1, ENSG00000269307, PRKCG, PREB, AL136172.1, BTN2A2, ENSG00000236269, C17orf113, LINC02593,
CETN1, ENSG00000275115, KATNAL1, RN7SL784P, ZNF134, RNF25, RPS27P30, RBAK, PLBD1-AS1, TMEM205, NPTX2, ENSG00000270593, SFXN1, SCMH1, COG2, AC090844.2, ENSG00000144785, PRELID3BP11, TMEM258, AC026336.3, CLEC2L, SACK1F, TFAM, ITPKB-IT1, AHI1,
TYROBP, LMNB1, ENSG00000280035, KDM3A, ZNF34, ZNF625, AP000553.2, MPG, LOC105371712, PRX, C19orf67, YRDC, CASP10, NUP214, ME3, ENSG00000244493, RPLP0P2, DENND4B, POLR2J4, SMAP2, GNA15, MTFR1, ZZEF1, RFESD, LINC03107,
APOA2, ZNF326, INSYN2B, CIDEC, CALR, CDHR5, ENSG00000213117, ENSG00000238221, SSMEM1, PKD2L1, FAM135A, AL354919.1, CUL4A, NBEAL1, SMC3, CA2, DYNC2I2, AC008991.1, AC012668.2, ENSG00000236790, PGM3, PXN, DUSP18, ELP6, DPYSL4,
CKAP2, TCEA1, STK40, AC090970.1, ENSG00000271525, CHRNA4, ZNF362, CEP43, ABCA7, ENSG00000225975, SNX19, SLC27A3, LPCAT2, RPL21P42, AZGP1P2, SULT2B1, CATSPER4, ESRRA, RWDD2B, HMGN3-AS1, FCHSD1, TMEM225B, TMEM69, ENSG00000278986, DHX34,
H3C4, UBP1, FAAH, WBP4, AL139424.1, MEIG1, LOC124900637, FBXO32, DUSP21, CHAF1A, TRIM56, MREG, CILP, CLIC1, LINC02328, MIR1302-3, PEMT, ENSG00000276302, STAM-DT, GDPD1, MCF2L2P1, ATXN7L3-AS1, DNAI1, LINC02043, PITX2,
NUDT16L1, GTF2H1, ENSG00000219622, ZNF621, ENSG00000249472, STRIP1, BPNT1, ENSG00000271335, SAT1, DSG3, RNA5SP456, MTO1, SUCLG1, ROCK2, ZBED6, ZFPM2, ENSG00000265041, KCNJ15, RBM43, PHLDA3, ANGPTL6, SBDSP1, DACH2, VAMP5, DYNLRB1,
EPOR, PPFIA3, MRPL14, MIR4766, CDR2, LOC105369911, BANP, TRIM17, ENSG00000224220, NUDT18, MAT2A, MIR203A, MXD4, ENSG00000255568, POFUT3, SNORA80B, TRAM2-AS1, MIR8075, TOGARAM1, RNU6-1276P, LOC105371789, RBM12B-DT, TNKS, ME1, THBS3,
TDRG1, ENSG00000280367, CHRM1-AS1, ARMH1, TAF13P2, R3HDM1, MEPCE, SYPL2, CREBL2, F10, PKHD1L1, ISY1, ACTR2, MTND1P26, LOC128071543, ENSG00000204055, RPS3A, EIF2B5, SOCS1, BTBD3, ENSG00000228667, DDHD1-DT, PTCH1, RCN1, RHBDF1,
DGKK, OGFOD2, IRS4, ZNF41, LTA4H, CHRNB1, ICAM4-AS1, PRO1804, MOB3C, CHD1, DNAJB11, MAFG, TNF, SPOUT1, LOC124904039, MYOZ1, DKKL1, PIP5K1B, SYNPO2L-AS1, ENSG00000228909, RPL23AP39, EEF1A1P46, ENSG00000233190, PDE9A, ADH7,
SLC1A7, GTF2E1, KIAA2013, DNAJC19, OGA, SORCS2, ENSG00000224235, DOT1L, ANKRD53, GPR15, CKMT2, XXYLT1-AS2, POP5, HNRNPA1, NDUFB5, ENTPD2, ENSG00000216753, DOK2, C14orf93, PRKAB2, PLB1, H2BC18, AC074032.1, LINC02749, ENSG00000229161,
NCAM1, RPUSD3, C11orf65, ENSG00000174680, NPHP3, SLC19A2, STIM2-AS1, PITRM1, APTX, ENSG00000283485, KLF5, EEF2KMT, AC098934.4, LIPA, ZNF215, AC132872.2, BAIAP2, ENSG00000271099, ENSG00000204188, ENSG00000258509, PPAT, AP002807.1, ENSG00000226200, AC025287.3, ENSG00000226659,
ZNF593, RFC3, ENSG00000270607, PM20D1, RPL36A-HNRNPH2, P2RY6, RN7SKP210, LINC00607, KNSTRN, GNPTAB, MRPS26, MARF1, MIR4298, PTRH2, HNRNPA3, IGLV1-47, PSPC1, ENSG00000215096, MPZL2, LRRIQ3, GRAMD1B, TRMT13, M1AP, ADSS2, EPM2A-DT,
TUBA3FP, PUS7, LRRC4C, AC079801.1, FOXP4, TOP1MT, LY6G5C, ENSG00000253320, CATSPER2, KMT2C, TSPAN12, MAGED2, CDON, NCAPH2, KCTD2, EXOSC1, CLYBL, JPH1, KIF21B, ENSG00000279448, WDR62, AC117473.1, ACOX3, GNGT2, FUBP1,
ZMAT1, SUPT7L, LINC02739, GPR61, FRS3, SAMSN1-AS1, KCNAB2, AXL, ENSG00000237301, DNAL4, KLHL31, ZNF558, HEATR1, ZBTB12, PRKCD, H3P13, KRTAP5-5, PRPF40A, MSH5, RNF138, AGA, LCA5, ENSG00000237265, ENSA, RUNX1T1,
CPEB2, LCMT2, NOS3, SNRPA1-DT, PAPOLG, YTHDF3, MAML1, H2AC21, MTND4P24, WFS1, FBXW9, JPT2, HTR5A, ENSG00000220343, LINC00685, DLK2, CCL15, H2BC21, PANK1, ENSG00000259363, MAPKAPK5, ATAD5, POLR1G, RANBP6, GOLGA5,
ENSG00000203321, FLJ30679, CYP51A1-AS1, PAIP2, ITK, ZNF14, VCL, ENSG00000280340, PEX19, PDGFD, HACD1, AL590822.1, MIR3929, AC116366.1, PTPN6, TOMM6, WASHC4, CAAP1, CRIP1P3, SLC16A3, PTMS, PSMA7, TMEM45A, RNA5SP218, LPL,
HEXD, GNB1L, ENSG00000234509, GDF9, WDR37, PLCXD1, AL589843.1, COLGALT2, AC005229.4, HILPDA-AS1, MTFP1, COL13A1, MRPS24, LOC124904522, HLA-F, TRIM32, LOC105373418, ENSG00000250522, RPS15, AC073429.2, TMEM120A, TMEM105, AIG1, SNX25P1, SLPI,
ISG20L2, OSCP1, GPR87, LENG9, IFT25, ENSG00000279430, NAPRT, INKA1, DNAJC11, SEMA4D, TRPM7, DOK3, DHFR, ENSG00000253853, PARS2, LGALSL, MIR7106, CDH24, SEZ6, FYRD1, SHISA4, OR52N3P, CTNNAL1, ZPLD2P, TPPP,
APLF, COLQ, AC007218.1, IDNK, CFAP92, SPAG17, ENSG00000225797, LOC124904642, RNA5SP428, TUBB2A, ST3GAL6, LINC02610, CD80, SERPINA3, ENSG00000244573, ZNF302, TYMS, ING1, TMC4, LGALS8, AC127522.1, ENSG00000223401, ORAI1, ZIC2, RFT1,
ZNF92, CHORDC1, AC004233.1, CD8A, HDHD2, BCL2L11, CDK11A, GAK, PTPRN2, ENSG00000175170, HCN3, ZNF704, SASH3, DLGAP4, ADAM11, ENSG00000249249, LINC01503, DMAP1, GINM1, ABRAXAS1, ENSG00000228589, AC018521.4, ALDH1A3-AS1, LINC03008, EPCIP-AS1,
ENSG00000279593, ENSG00000278334, ANKRD49, ENSG00000254027, CLASP2, SRSF6, PKP4-AS1, NPM1, GORAB, RNF141, RPL23P7, NKX2-2, SPATA24, NT5C3A, SMC4, LDHD, KLHL2, TAT-AS1, CCDC183-AS1, PDE5A, CILP2, RPP25L, RNU6-30P, PURB, ENSG00000224629,
MIR212, STK4-DT, ENSG00000275693, LGALS12, HEATR5A, SOD1, ABI2, AC005828.4, ENSG00000232063, PKD1L1, AGPS, ENSG00000267750, CEACAM3, DNAJA2, AC145207.7, COMMD7, NUCB1-AS1, RNA5SP506, STAC3, CDC42BPA, CLDN16, PDIA5, ENSG00000261672, TUBGCP4, UBA6-DT,
RNU1-6P, ZNF736, FSTL1, ENSG00000235050, ENSG00000226465, ENSG00000223797, EXT1, BRIX1, ENSG00000276528, AGBL4-AS1, PDE6B, ERCC2, ENSG00000259827, AC093620.1, RRP8, ADGRF3, DICER1, C1orf210, CCDC13-AS2, TMEM130, RPL39P16, HASPIN, MYL6, CARS1, RPS20P33,
QDPR, PSD4, SLC2A13, CYB5R3, ENSG00000272710, ENSG00000227179, CNPPD1, TSC22D3, ELOVL3, SALL1, MIR4739, ESRRG, PDSS1, TMBIM4, AC073288.1, ELAVL1, CEP20, SH3BP1, RPL11, SCFD1, ENSG00000223804, SNORD46, ALKBH4, SLC8A3, MIPEP,
PRKD3-DT, DNAAF2, FAM227A, GRTP1-AS1, ENSG00000258120, EXOC2, AP1S2, PMS2P4, RGS3, CSE1L-DT, MEG3, C5AR2, STAMBP, PPA2, SMIM1, PLS3-AS1, LONRF3, MTMR2, GSTM4, PTPRO, TMEM158, PSMC1, IL17RB, LOC124904634, ENSG00000213028,
RNU4ATAC15P, ENSG00000267120, JUN, WEE2-AS1, AC078929.1, CCNI, FILIP1L, AC008763.1, DSCAM, ENSG00000279692, ENSG00000224555, GPBP1L1, VSTM2L, ENSG00000268222, SNX32, ENSG00000234076, ENSG00000232496, SAXO2, MRNIP-DT, OIP5, CYCS, ENSG00000262481, SLC9C2, MCTS1, EPS8L2,
CTDSP2, ATP13A1, MLC1, ENSG00000206090, MYG1, NRXN1, TULP1, LHX9, REEP6, RBM18, LINC01117, FOXK2, AL109945.1, TXNL4B, TUBAL3, TMEM53, CD101-AS1, DPM1, ENSG00000231397, MORC4, ENSG00000276470, AC073626.1, RPL3P6, WSCD2, RNLS,
SRGAP1, XRCC6, METTL9, ENSG00000248717, PTPN13, WDR33, LINC02932, ADAMTS7P1, HFM1, LINC00242, ACTR5, CCNB2, FAM133B, CDC25B, ENSG00000260239, AC022146.2, MROH7, LOC101927253, ENSG00000283635, METTL14-DT, ENSG00000241673, REV1, RIMKLB, OGFR-AS1, HLA-DOA
